Organism: Gallus gallus
Source: Gene Ontology annotations
Aspect: biological process
Evidence codes: IEA electronic annotation

Genes annotated directly: involved in, IEA (5):
KBTBD2, CUL3, BGLAPL, GPLD1, BGLAP

Further genes annotated to more specific terms (28):
APPL2, CTSD, ECHDC3, ENPP1, FAM132A, FBXW8, GRB10, GRB14, IGF2, INPP5K, KANK1, LOC107051846, MSTN, OSBPL8, PID1, PIP4K2A, PIP4K2C, PRKCQ, PRKCZ, PTPN1, PTPRE, RBX1, RPS6KB1, SIRT1, SNX5,
SORL1, TNS2, ZBTB7B

GO term: regulation of cellular response to insulin stimulus
Any process that modulates the frequency, rate or extent of cellular response to insulin stimulus.
Identifier: GO:1900076
Parent terms: is a regulation of response to stimulus; is a regulation of cellular process
Regulates: regulates cellular response to insulin stimulus
Child terms with annotated genes: negative regulation of cellular response to insulin stimulus (17); positive regulation of cellular response to insulin stimulus (11)
